Organism: Homo sapiens
Source: Harmonizome dataset HMDB Metabolites of Enzymes
Set type: metabolite
Association: protein-metabolite associations by manual literature curation
Measurement: association by literature curation

Genes (34):
- APOA1 (apolipoprotein A1)
- APOA4 (apolipoprotein A4)
- APOA5 (apolipoprotein A5)
- APOB (apolipoprotein B)
- APOC3 (apolipoprotein C3)
- APOE (apolipoprotein E)
- CD36 (CD36 molecule (CD36 blood group))
- CEL (carboxyl ester lipase)
- CES1 (carboxylesterase 1)
- CETP (cholesteryl ester transfer protein)
- CPT1A (carnitine palmitoyltransferase 1A)
- CPT1B (carnitine palmitoyltransferase 1B)
- CPT2 (carnitine palmitoyltransferase 2)
- DGAT1 (diacylglycerol O-acyltransferase 1)
- DGAT2 (diacylglycerol O-acyltransferase 2)
- LIPA (lipase A, lysosomal acid type)
- LIPC (lipase C, hepatic type)
- LIPE (lipase E, hormone sensitive type)
- LIPF (lipase F, gastric type)
- LIPG (lipase G, endothelial type)
- LPL (lipoprotein lipase)
- MGLL (monoglyceride lipase)
- MOGAT1 (monoacylglycerol O-acyltransferase 1)
- MOGAT2 (monoacylglycerol O-acyltransferase 2)
- MOGAT3 (monoacylglycerol O-acyltransferase 3)
- MTTP (microsomal triglyceride transfer protein)
- P4HB (prolyl 4-hydroxylase subunit beta)
- PLB1 (phospholipase B1)
- PNLIP (pancreatic lipase)
- PNLIPRP1 (pancreatic lipase related protein 1)
- PNLIPRP2 (pancreatic lipase related protein 2 (gene/pseudogene))
- PNPLA3 (patatin like domain 3, 1-acylglycerol-3-phosphate O-acyltransferase)
- PNPLA4 (patatin like domain 4, phospholipase and triacylglycerol lipase)
- SLC27A1 (solute carrier family 27 member 1)

Set: TG(18:3(6Z,9Z,12Z)/20:1(11Z)/20:4(5Z,8Z,11Z,14Z))
Link: http://www.hmdb.ca/metabolites/HMDB53002
